# cytoplasmic vesicle part

Organism: Homo sapiens
Source: Harmonizome dataset GO Cellular Component Annotations 2015
Set type: cellular component

Any constituent part of cytoplasmic vesicle, a vesicle formed of membrane or protein, found in the cytoplasm of a cell. (Gene Ontology, GO_0044433)

Genes (523):
A2M, ABCA3, ABCC4, ACR, ACTN1, ACTN2, ACTN4, ADA, ADAM8, AFTPH, AGTRAP, AHNAK2, ALB, ALDOA, AMPH, ANKRD27, ANXA3, ANXA7, AP1B1, AP1G1, AP1G2, AP1M1, AP1M2, AP1S1, AP1S2,
AP1S3, AP2A1, AP2A2, AP2B1, AP2M1, AP2S1, AP3B1, AP3B2, AP3M1, AP3M2, AP3S1, AP3S2, APOA1, APOB, APOE, APP, APPBP2, AQP2, AQP6, ARCN1, ARFGAP1, ARHGAP21, ARRB1, ATP10B, ATP6V0A1,
ATP6V0A2, ATP6V0A4, ATP6V0B, ATP6V0C, ATP6V0D1, ATP6V0D2, ATP6V0E1, ATP6V0E2, ATP6V1G2, ATP8A1, ATP8B3, B2M, BACE1, BAIAP2L2, BCL2L1, BSG, C2CD5, CA4, CACFD1, CACNG2, CACNG3, CACNG4, CACNG8, CADPS, CADPS2,
CALR, CALY, CAMK2A, CAMK2B, CAMK2D, CAMK2G, CAMKV, CAV1, CAV2, CD163, CD207, CD36, CD46, CD63, CD74, CD9, CDC50A, CEMIP, CFD, CFTR, CHGA, CHMP4A, CLCA1, CLCN3, CLIC4,
CLIP1, CLTA, CLTB, CLTC, CLTCL1, CLU, CNGA2, CNGA4, CNGB1, COLEC12, COPA, COPB1, COPB2, COPE, COPG1, COPG2, COPZ1, COPZ2, CORO1A, CPE, CSPG5, CUZD1, CYBA, CYBB, CYLC1,
DAB2, DBH, DBNL, DCT, DEFA3, DEFA5, DENND1A, DENND4C, DIPK2A, DLD, DLG4, DMBT1, DMXL2, DNAJC5, DNM1L, DNM2, DOC2A, DRD2, DTNBP1, DYSF, ECE2, EGF, EGFR, ENTPD7, EPN2,
EPS15, EQTN, EXOC3, F13A1, F5, F8, FASLG, FCGR1A, FCGR1BP, FGA, FGB, FGG, FLOT2, FMN2, FN1, FZD2, FZD4, FZD5, FZD6, GABARAPL1, GABRA2, GAD1, GAD2, GAS6, GCG,
GHRL, GIP, GJA1, GOSR2, GPER1, GPR143, GPR161, GPRC5A, GPRC5B, GPRC5C, GRIA1, GRIA2, GRIA3, GRIA4, HBB, HBEGF, HGF, HIP1, HIP1R, HLA-DPA1, HLA-DPB1, HLA-DQA2, HLA-DQB1, HLA-DQB2, HLA-DRA,
HLA-DRB1, HLA-DRB3, HLA-DRB4, HLA-DRB5, HLA-E, HLA-F, HLA-G, HP, HPX, HRG, HSP90AA1, HSP90B1, HSPA8, HSPH1, HTT, HYOU1, ICA1, IFT88, IGF1, IGF2, IL15RA, INPP5B, INS, IRGM, ITGA2B,
ITGB3, ITM2B, ITPR1, IZUMO1, KCNJ4, KCNQ1, KDELR1, KIF1B, KIFC3, KNG1, LAMP1, LAMP2, LAMP3, LAMP5, LDLR, LDLRAP1, LEFTY2, LMAN1, LNPEP, LRIG3, LRP1, LRRK2, LTF, MARCHF1, MARCHF11,
MARCHF3, MARCHF8, MARCO, MCFD2, MDM2, MMRN1, MSR1, MYO5B, MYO6, MYOF, N4BP3, NCALD, NECAP1, NECAP2, NOS3, NOSTRIN, NPC1L1, NSG2, OCA2, OCRL, OTOF, PACSIN1, PACSIN2, PCSK1, PCSK2,
PCSK4, PDE6D, PDGFA, PDGFB, PECAM1, PF4, PHLDA1, PI4K2A, PI4KA, PICALM, PICK1, PKD1, PLA1A, PLA2G4D, PLG, POMC, PPBP, PROS1, PTCH1, PTPRN2, RAB10, RAB11A, RAB11B, RAB11FIP1, RAB11FIP2,
RAB11FIP5, RAB13, RAB14, RAB20, RAB21, RAB22A, RAB23, RAB26, RAB27A, RAB27B, RAB31, RAB32, RAB34, RAB37, RAB38, RAB39A, RAB3A, RAB3B, RAB3C, RAB3D, RAB43, RAB5A, RAB7A, RAB7B, RAB8A,
RAB8B, RAB9A, RAB9B, RALA, RASSF9, RHBG, RHO, RILP, RND2, RNF144A, ROR2, RPH3A, RPH3AL, RPS27A, SAA1, SAR1B, SAYSD1, SCAMP1, SCAMP5, SCAP, SCARB1, SCARF1, SCG3, SCGB3A2, SCGN,
SCYL1, SEC13, SEC23A, SEC23B, SEC23IP, SEC24A, SEC24B, SEC24C, SEC24D, SEC31A, SEC31B, SELP, SEMA4C, SERPINA1, SERPINA5, SERPINE1, SERPINF2, SERPING1, SFN, SGIP1, SH3GL2, SH3KBP1, SLC11A1, SLC17A5, SLC17A6,
SLC17A7, SLC17A8, SLC18A1, SLC18A2, SLC18A3, SLC26A6, SLC2A8, SLC30A3, SLC30A5, SLC30A8, SLC32A1, SLC45A2, SLC6A17, SMAGP, SMO, SNAPIN, SNCA, SNTB2, SNX15, SNX17, SNX18, SNX19, SNX21, SNX22, SNX24,
SNX33, SNX5, SNX7, SNX9, SPACA1, SPACA3, SPARC, SPIRE1, SPIRE2, SPPL2A, SPPL2B, SPPL3, SPRED2, SREBF1, SREBF2, SRGN, SRI, STAB1, STAB2, STING1, STX17, STX1A, STXBP5, SUN1, SV2A,
SV2B, SV2C, SVOP, SYCN, SYN2, SYN3, SYNGR1, SYNGR2, SYNGR3, SYNGR4, SYNPR, SYNRG, SYP, SYPL1, SYPL2, SYT1, SYT10, SYT11, SYT12, SYT2, SYT3, SYT4, SYT5, SYT6, SYT7,
SYT8, SYT9, SYTL4, TAOK2, TBC1D4, TBC1D5, TCIRG1, TEKT3, TEX101, TF, TGFB1, TGFB2, TGFB3, TH, THBS1, TIMP1, TLR1, TLR6, TMED10, TMED2, TMED3, TMEM163, TMEM190, TMEM67, TMSB4X,
TNK2, TOR1A, TRIM72, TRIP11, TYR, TYRP1, UBA52, UBB, UBC, ULK1, ULK2, USO1, VAMP1, VAMP2, VAMP3, VAMP5, VAMP7, VAMP8, VEGFA, VEGFB, VEGFC, VEGFD, VMA21, VOPP1, VPS51,
VPS53, VPS54, VTI1A, VTI1B, VWF, WASL, WHAMM, WLS, WNT5A, YKT6, YWHAB, YWHAE, YWHAG, YWHAH, YWHAQ, YWHAZ, ZDHHC13, ZDHHC17, ZDHHC8, ZG16, ZNRF1, ZNRF2, ZP3

Link: http://amigo.geneontology.org/amigo/term/GO:0044433
